pgk2
Homo sapiens, Harmonizome dataset GeneRIF Biological Term Annotations

phosphoglycerate kinase 2. This gene is intronless, arose via retrotransposition of the phosphoglycerate kinase 1 gene, and is expressed specifically in the testis. Initially assumed to be a pseudogene, the encoded protein is actually a functional phosphoglycerate kinase that catalyzes the reversible conversion of 1,3-bisphosphoglycerate to 3-phosphoglycerate, during the Embden-Meyerhof-Parnas pathway of glycolysis, in the later stages of spermatogenesis.[provided by RefSeq, May 2010] (NCBI Entrez Gene Database, 5232)

Set type: biological term
Association: gene-biological term associations from literature-supported statements describing functions of genes
Measurement: association by literature curation

Genes (2):
PGK2 RGS2
